# positive regulation of cellular component movement

Organism: Mus musculus
Source: miEAA, miRPathDB GO Biological process mature

microRNAs (3):
- mmu-miR-125b-2-3p
- mmu-miR-142a-5p
- mmu-miR-2861
